Phenotype: Thick nasal alae
Species: Homo sapiens
Database: Human Phenotype Ontology gene annotations
Description: Increase in bulk of the ala nasi.
Identifier: HP:0009928
Synonyms: Ala nasi, thick; Thickening of the alae nasi
Parent terms: is a Abnormal morphology of the nasal alae

Genes with this phenotype in their diseases (39):
- ABCA5 (ATP binding cassette subfamily A member 5): gingival fibromatosis-hypertrichosis syndrome (OMIM:135400, occasional)
- AKT1 (AKT serine/threonine kinase 1): Proteus syndrome (ORPHA:744, occasional)
- ANKRD17 (ankyrin repeat domain 17): Chopra-Amiel-Gordon syndrome (OMIM:619504, 9/24)
- ANTXR1 (ANTXR cell adhesion molecule 1): GAPO syndrome (ORPHA:2067, very frequent)
- AP2M1 (adaptor related protein complex 2 subunit mu 1): Epilepsy with myoclonic-atonic seizures (ORPHA:1942, very rare)
- ARID1A (AT-rich interaction domain 1A): Coffin-Siris syndrome (ORPHA:1465, frequent)
- ARID1B (AT-rich interaction domain 1B): Coffin-Siris syndrome (ORPHA:1465, frequent)
- ARID2 (AT-rich interaction domain 2): Coffin-Siris syndrome (ORPHA:1465, frequent); Coffin-Siris syndrome 6 (OMIM:617808, 2/2)
- ARSL (arylsulfatase L): Brachytelephalangic chondrodysplasia punctata (ORPHA:79345, occasional)
- CCNK (cyclin K): intellectual developmental disorder with hypertelorism and distinctive facies (OMIM:618147, 4/4)
- CHD2 (chromodomain helicase DNA binding protein 2): Epilepsy with myoclonic-atonic seizures (ORPHA:1942, very rare)
- DPF2 (double PHD fingers 2): Coffin-Siris syndrome 7 (OMIM:618027, 5/8); Coffin-Siris syndrome (ORPHA:1465, frequent)
- EXT1 (exostosin glycosyltransferase 1): Trichorhinophalangeal syndrome type 2 (ORPHA:502, occasional)
- H4C5 (H4 clustered histone 5): Tessadori-Van Haaften neurodevelopmental syndrome 3 (OMIM:619950, 1/17)
- KCNH1 (potassium voltage-gated channel subfamily H member 1): Temple-Baraitser syndrome (OMIM:611816, 1/6); Temple-Baraitser syndrome (ORPHA:420561, occasional)
- MAU2 (MAU2 sister chromatid cohesion factor): Cornelia de Lange syndrome 7 (OMIM:621570, 5/18)
- MED12 (mediator complex subunit 12): Blepharophimosis-intellectual disability syndrome, MKB type (ORPHA:293707, frequent)
- MED16 (mediator complex subunit 16): Guillouet-Gordon syndrome (OMIM:621220, 1/21)
- NEXMIF (neurite extension and migration factor): Epilepsy with myoclonic-atonic seizures (ORPHA:1942, very rare)
- NF1 (neurofibromin 1): 17q11.2 microduplication syndrome (ORPHA:139474, occasional)
- PIK3C2A (phosphatidylinositol-4-phosphate 3-kinase catalytic subunit type 2 alpha): Oculoskeletodental syndrome (ORPHA:557003, occasional)
- RAD21 (RAD21 cohesin complex component): Trichorhinophalangeal syndrome type 2 (ORPHA:502, occasional)
- RHOA (ras homolog family member A): ectodermal dysplasia with facial dysmorphism and acral, ocular, and brain anomalies (OMIM:618727, 3/7)
- RPS6KA3 (ribosomal protein S6 kinase A3): Coffin-Lowry syndrome (OMIM:303600, 1/1); Coffin-Lowry syndrome (ORPHA:192, very frequent)
- SCN1A (sodium voltage-gated channel alpha subunit 1): Epilepsy with myoclonic-atonic seizures (ORPHA:1942, very rare)
- SCNM1 (sodium channel modifier 1): orofaciodigital syndrome 19 (OMIM:620107, 1/4)
- SLC2A1 (solute carrier family 2 member 1): Epilepsy with myoclonic-atonic seizures (ORPHA:1942, very rare)
- SLC6A1 (solute carrier family 6 member 1): Epilepsy with myoclonic-atonic seizures (ORPHA:1942, very rare)
- SMARCA2 (SWI/SNF related BAF chromatin remodeling complex subunit ATPase 2): Nicolaides-Baraitser syndrome (ORPHA:3051, very frequent)
- SMARCA4 (SWI/SNF related BAF chromatin remodeling complex subunit ATPase 4): Coffin-Siris syndrome (ORPHA:1465, frequent); intellectual disability, autosomal dominant 16 (OMIM:614609)
- SMARCB1 (SWI/SNF related BAF chromatin remodeling complex subunit B1): Coffin-Siris syndrome (ORPHA:1465, frequent)
- SMARCC2 (SWI/SNF related BAF chromatin remodeling complex subunit C2): Coffin-Siris syndrome (ORPHA:1465, frequent)
- SMARCD1 (SWI/SNF related BAF chromatin remodeling complex subunit D1): Coffin-Siris syndrome (ORPHA:1465, frequent)
- SMARCE1 (SWI/SNF related BAF chromatin remodeling complex subunit E1): Coffin-Siris syndrome (ORPHA:1465, frequent); Coffin-Siris syndrome 5 (OMIM:616938)
- SOX11 (SRY-box transcription factor 11): Coffin-Siris syndrome (ORPHA:1465, frequent)
- SOX4 (SRY-box transcription factor 4): Coffin-Siris syndrome (ORPHA:1465, frequent)
- SYNGAP1 (synaptic Ras GTPase activating protein 1): Epilepsy with myoclonic-atonic seizures (ORPHA:1942, very rare)
- TRPS1 (transcriptional repressor GATA binding 1): Trichorhinophalangeal syndrome type 2 (ORPHA:502, occasional)
- ZSWIM6 (zinc finger SWIM-type containing 6): Acromelic frontonasal dysplasia (ORPHA:1827, very frequent)
